Regulator: FMR1 (fragile X messenger ribonucleoprotein 1)
Organism: Homo sapiens
Source: RegNetwork

Targets (11):
- CYFIP1 (cytoplasmic FMR1 interacting protein 1)
- CYFIP2 (cytoplasmic FMR1 interacting protein 2)
- FXR1 (FMR1 autosomal homolog 1)
- FXR2 (FMR1 autosomal homolog 2)
- NUCLEOLIN (nucleolin multifunctional protein)
- NUFIP1 (nuclear FMR1 interacting protein 1)
- NUFIP2 (nuclear FMR1 interacting protein 2)
- RANBP9 (RAN binding protein 9)
- STAU1 (staufen double-stranded RNA binding protein 1)
- UBE2I (ubiquitin conjugating enzyme E2 I)
- YBX1 (Y-box binding protein 1)
